# cytoplasmic ribonucleoprotein granule (GO:0036464)

Organism: Saccharomyces cerevisiae
Source: YeastEnrichr library GO Cellular Component 2018
Set type: genes annotated to a Gene Ontology cellular component

Genes (130):
- AAG1 (TORC1-signaling effector AAG1)
- ARC1 (Arc1p)
- BMH1 (14-3-3 family protein BMH1)
- BRE5 (Bre5p)
- CAF40 (CCR4-NOT core subunit CAF40)
- CAM1 (translation elongation factor EF1B gamma)
- CBK1 (serine/threonine protein kinase CBK1)
- CCR4 (CCR4-NOT core exoribonuclease subunit CCR4)
- CDC28 (cyclin-dependent serine/threonine-protein kinase CDC28)
- CDC33 (translation initiation factor eIF4E)
- CLU1 (translation initiation factor 3 subunit CLU1)
- CPA1 (carbamoyl-phosphate synthase (glutamine-hydrolyzing) CPA1)
- CYS4 (cystathionine beta-synthase CYS4)
- DBP5 (ATP-dependent RNA helicase DBP5)
- DCP1 (Dcp1p)
- DCP2 (decapping enzyme complex catalytic subunit)
- DCS1 (5'-(N(7)-methyl 5'-triphosphoguanosine)-(mRNA) diphosphatase)
- DCS2 (5'-(N(7)-methyl 5'-triphosphoguanosine)-(mRNA) diphosphatase)
- DED1 (DEAD-box ATP-dependent RNA helicase DED1)
- DHH1 (DExD/H-box ATP-dependent RNA helicase DHH1)
- EAP1 (Eap1p)
- EBS1 (Ebs1p)
- ECM32 (RNA helicase)
- EDC3 (Edc3p)
- FAA4 (long-chain fatty acid-CoA ligase FAA4)
- FAP7 (nucleoside-triphosphatase)
- FUN12 (translation initiation factor eIF5B)
- FUS3 (mitogen-activated serine/threonine-protein kinase FUS3)
- GBP2 (single-stranded telomeric DNA-binding/mRNA-binding protein)
- GIS2 (mRNA-binding translational activator GIS2)
- GUS1 (glutamate--tRNA ligase GUS1)
- HCR1 (translation initiation factor eIF3 core subunit j)
- HEK2 (Hek2p)
- HRP1 (Hrp1p)
- HSP26 (chaperone protein HSP26)
- HSP31 (glutathione-independent methylglyoxalase)
- HSP32 (glutathione-independent methylglyoxalase family protein)
- IGO1 (phosphatase regulator)
- KAP123 (karyopherin KAP123)
- KOG1 (ubiquitin-binding TORC1 subunit KOG1)
- KSP1 (putative serine/threonine protein kinase KSP1)
- LEU1 (3-isopropylmalate dehydratase LEU1)
- LSM1 (Lsm1p)
- LSM12 (Lsm12p)
- LSM2 (Sm-like protein LSM2)
- LSM3 (U4/U6-U5 snRNP complex subunit LSM3)
- LSM4 (U6 snRNA complex subunit LSM4)
- LSM6 (U4/U6-U5 snRNP complex subunit LSM6)
- MAP1 (methionine aminopeptidase MAP1)
- MDY2 (Mdy2p)
- MET5 (sulfite reductase (NADPH) subunit beta)
- MIP6 (Mip6p)
- MKT1 (Mkt1p)
- MRN1 (Mrn1p)
- NAB6 (Nab6p)
- NGR1 (Ngr1p)
- NIP1 (translation initiation factor eIF3 core subunit c)
- NOT3 (CCR4-NOT core subunit NOT3)
- NOT5 (CCR4-NOT core subunit NOT5)
- NPL3 (mRNA-binding protein NPL3)
- NRP1 (Nrp1p)
- PAB1 (polyadenylate-binding protein)
- PAN2 (poly(A)-specific ribonuclease)
- PAN3 (PAN-complex poly(A)-binding subunit PAN3)
- PAT1 (deadenylation-dependent mRNA-decapping factor PAT1)
- PBP1 (Pbp1p)
- PBP4 (Pbp4p)
- PBS2 (mitogen-activated protein kinase kinase PBS2)
- PBY1 (putative tubulin tyrosine ligase)
- PES4 (Pes4p)
- POP2 (CCR4-NOT core DEDD family RNase subunit POP2)
- PPH21 (phosphoprotein phosphatase 2A catalytic subunit PPH21)
- PRS1 (ribose phosphate diphosphokinase subunit PRS1)
- PRT1 (translation initiation factor eIF3 core subunit b)
- PSP1 (Psp1p)
- PSP2 (Psp2p)
- PUB1 (Pub1p)
- RBG1 (GTP-binding protein RBG1)
- RIE1 (Rie1p)
- RIO2 (protein kinase RIO2)
- RNP1 (Rnp1p)
- RPB2 (DNA-directed RNA polymerase II core subunit RPB2)
- RPB4 (DNA-directed RNA polymerase II subunit RPB4)
- RPB7 (DNA-directed RNA polymerase II subunit RPB7)
- RPG1 (translation initiation factor eIF3 core subunit a)
- RPM2 (ribonuclease P)
- RPO21 (DNA-directed RNA polymerase II core subunit RPO21)
- RPS0A (40S ribosomal protein uS2 RPS0A)
- RPS30A (40S ribosomal protein eS30 RPS30A)
- RQC2 (Rqc2p)
- SAM1 (methionine adenosyltransferase SAM1)
- SAM2 (methionine adenosyltransferase SAM2)
- SBP1 (Sbp1p)
- SCD6 (Scd6p)
- SEC53 (phosphomannomutase SEC53)
- SES1 (serine--tRNA ligase SES1)
- SLF1 (Slf1p)
- SLH1 (RNA helicase)
- SMX2 (mRNA splicing protein SMX2)
- SMY2 (Smy2p)
- SRO9 (Sro9p)
- SSB2 (Hsp70 family ATPase SSB2)
- SSD1 (mRNA-binding translational repressor SSD1)
- SUI2 (translation initiation factor eIF2 subunit alpha)
- SUP35 (translation termination factor GTPase eRF3)
- SUP45 (translation termination factor eRF1)
- SYH1 (Syh1p)
- TEF4 (translation elongation factor EF1B gamma)
- TIF1 (translation initiation factor eIF4A)
- TIF11 (translation initiation complex factor eIF1A)
- TIF2 (translation initiation factor eIF4A)
- TIF3 (Tif3p)
- TIF34 (translation initiation factor eIF3 subunit i)
- TIF35 (translation initiation factor eIF3 core subunit g)
- TIF4631 (translation initiation factor eIF4G)
- TIF4632 (translation initiation factor eIF4G)
- TMA19 (Tma19p)
- TPK2 (cAMP-dependent protein kinase catalytic subunit TPK2)
- TPK3 (cAMP-dependent protein kinase catalytic subunit TPK3)
- TYS1 (tyrosine--tRNA ligase TYS1)
- UGP1 (UTP glucose-1-phosphate uridylyltransferase)
- VMA2 (H(+)-transporting V1 sector ATPase subunit B)
- VTS1 (Vts1p)
- WHI3 (mRNA-binding protein WHI3)
- XRN1 (chromatin-binding exonuclease XRN1)
- YEF3 (translation elongation factor EF-3)
- YGR109W-A (gag protein)
- YHB1 (flavohemoglobin)
- YPL150W (non-specific serine/threonine protein kinase)
- YVH1 (tyrosine protein phosphatase YVH1)
